NEUROD1 (neuronal differentiation 1) (part 3 of 6)
Homo sapiens, UniBind robust binding sites

Method: ChIP-seq peaks with a well-placed motif match, within 1000 bases of a transcription start site; from most of the collection's experiments

Genes with a site, most supported first, continued:
ZNF321P, ZNF816, ZNF816-ZNF321P, AC010328.1, ZNF415, ZNF525, ZNF761, TPM3P9, ZNF813, ZNF331, TFPT, PRPF31, TSEN34, ENSG00000224579, LENG8-AS1, AC010327.8, ENSG00000267706, NAT14, ZNF579, EPN1, AC008735.2, ZNF444, ZNF582, ZNF582-DT, ZFP28,
ZFP28-DT, ZNF470, ZNF470-DT, ZNF835, ZNF304, AC005261.2, ZNF749, ZIK1, ZNF134, ZNF606, ZNF606-AS1, ZSCAN1, ZSCAN18, ZNF544, ENSG00000283515, ERVK3-1, ZSCAN22, LOC105372480, ZNF324B, ZNF446, AC012313.7, SLC27A5, AC012313.9, SH3YL1, ACP1,
ENSG00000290112, ENSG00000288786, EIPR1, TRAPPC12, RNASEH1, RNASEH1-DT, ENSG00000286905, COLEC11, ENSG00000236008, ID2-AS1, ENSG00000243491, AC104794.5, LOC101929691, ODC1, ENSG00000257135, KCNF1, CIMIP5, ROCK2, LINC00570, E2F6, LPIN1, TRIB2, AC009486.2, AC068286.1, DDX1,
KLHL29, SF3B6, FAM228B, NCOA1, CENPO, PTRHD1, DNAJC27, DNAJC27-AS1, KIF3C, RPS2P15, PREB, MPV17, GTF3C2, GTF3C2-AS2, EIF2B4, SNX17, PPM1G, NRBP1, SUPT7L, SLC4A1AP, AC074011.1, ENSG00000235997, SLC30A6, SLC30A6-DT, BIRC6,
RASGRP3, CRIM1, CRIM1-DT, PRKD3, HNRNPLL, GEMIN6, SOS1, MAP4K3, MAP4K3-DT, THUMPD2, ENSG00000227028, LINC01914, EML4, COX7A2L, PREPL, CAMKMT, LINC01833, ENSG00000274547, ENSG00000276048, SRBD1, ATP6V1E2, RHOQ-AS1, TTC7A, MCFD2, AC073283.2,
CHAC2, ERLEC1, ENSG00000115239, PSME4, ACYP2, ENSG00000289627, RTN4, RNU6-433P, PNPT1, ENSG00000271707, REL, REL-DT, USP34, USP34-DT, ENSG00000289247, COMMD1, EHBP1, MDH1, WDPCP, AFTPH, ENSG00000260101, SLC1A4, RAB1A, LOC105369167, ENSG00000232046,
PNO1, DNAAF10, PPP3R1, ANTXR1, MXD1, PCYOX1, NAGK, AC007881.3, MCEE, MPHOSPH10, EXOC6B, STAMBP, AC073046.1, ENSG00000257800, DCTN1, C2orf81, MOGS, AC005041.5, AUP1, HTRA2, LOC102724497, LOC102724482, MAT2A, PARTICL, GGCX,
VAMP8, ST3GAL5, ENSG00000232504, MRPL35, KDM3A, CHMP3, SMYD1, EIF2AK3, RPIA, FAHD2A, ENSG00000248821, LINC03052, ENSG00000291126, ASTL, STARD7, ENSG00000204685, CIAO1, ITPRIPL1, LOC105373496, LMAN2L, ENSG00000270252, INPP4A, TSGA10, REV1, PDCL3,
RNF149, MIR5696, IL1R1-AS1, LINC01935, AC073987.1, MRPS9-AS1, FHL2, ENSG00000235522, RANBP2, ENSG00000233307, BCL2L11, TMEM87B, AC093675.1, SLC20A1, ENSG00000237753, FAM138B, ACRP1, AC017074.2, ENSG00000236255, ENSG00000224967, DBI, C2orf76, RPL17P15, AC067960.1, AC062020.1,
ERCC3, AC068282.1, AC068282.2, IWS1, SFT2D3, RNA5SP103, SMPD4, MZT2B, VMA22, IMP4, LINC03124, DARS1, DARS1-AS1, THSD7B, SPOPL, ENSG00000228043, LINC02631, AC092620.2, ZEB2, KIF5C, RND3, RIF1, ARL5A, STAM2, AC079790.2,
ARL6IP6, PRPF40A, AC011901.1, NR4A2, UPP2, ENSG00000226878, ENSG00000225813, RNA5SP108, COBLL1, RNA5SP111, SCN3A, CSRNP3, STK39, DCAF17, METTL8, SLC25A12, MAP3K20, CDCA7, ENSG00000237617, LINC01960, OLA1, CHRNA1, HOXD13, CHROMR, FKBP7,
CCDC141, AC068196.1, CERKL, ITPRID2, ENSG00000260742, NCKAP1, ENSG00000286980, ZNF804A, LOC105373780, ZC3H15, FAM171B, PMS1, ORMDL1, STAT1, RN7SL820P, CCDC150, ENSG00000282836, GTF3C3, C2orf66, HSPE1, HSPD1, HSPE1-MOB4, SATB2, NIF3L1, PPIL3,
CFLAR-AS1, SCYL2P1, FAM117B, CARF, WDR12, KRT8P52, CYP20A1, ENSG00000289294, ABI2, AC080075.1, ENSG00000227946, FASTKD2, MDH1B, KLF7, CREB1, ENSG00000223725, METTL21A, CCNYL1, FZD5, IDH1, IDH1-AS1, MAP2, CPS1, LANCL1, CPS1-IT1,
IKZF2, AC079610.1, ENSG00000279348, AAMP, USP37, CNOT9, ZFAND2B, ANKZF1, ATG9A, AC114803.1, WDFY1, ENSG00000286239, AC062015.1, LOC124900533, ENSG00000203387, NPPC, CHRND, EIF4E2, TIGD1, MIR5001, ENSG00000237126, GIGYF2, ATG16L1, DGKD, SH3BP4,
ASB18, UBE2F, SCLY, ESPNL, ILKAP, PER2, GPC1, CAPN10, CAPN10-DT, PPP1R7, PASK, RBCK1, CSNK2A1, FAM110A, NSFL1C, AL117335.1, ZNF343, ENSG00000256566, SNORD86, ENSG00000241690, C20orf141, PCED1A, VPS16, ITPA, ENSG00000289494,
CENPB, LINC01730, PRNP, CDS2, PCNA, CHGB, PLCB4, ANKEF1, MKKS, SLX4IP, SEL1L2, MACROD2, FLRT3, KIF16B, DSTN, SMIM26, ENSG00000284776, LINC00652, LCDR, CFAP61, CRNKL1, LOC124904880, AL049648.1, RN7SL690P, INSM1,
NXT1, CSTL1, ENSG00000274414, ABHD12, GINS1, NINL, ENSG00000226465, FRG1CP, ENSG00000291100, HM13-AS1, COX4I2, POFUT1, PLAGL2, NOL4L, DNMT3B, ZNF341, LOC124904890, CHMP4B, ZNF341-AS1, ENSG00000228958, MAP1LC3A, NCOA6, PROCR, ENSG00000261582, ERGIC3,
SPAG4, ENSG00000222460, PHF20, ENSG00000234274, RNU4-40P, SCAND1, RAB5IF, AL109614.1, CTNNBL1, TTI1, RPRD1B, SNHG17, AL133419.1, MAFB, TOP1, OSER1, OSER1-DT, LINC01260, AL118522.1, PABPC1L, STK4, STK4-DT, DNTTIP1, WFDC3, SNX21,
CTSA, NCOA5, NCOA3, PREX1, STAU1, KCNB1, B4GALT5, SLC9A8, UBE2V1, CEBPB-AS1, PTPN1, ENSG00000228663, ZFP64, AC006076.1, PFDN4, RAE1, RBM38, RAB22A, ENSG00000291067, ENSG00000215440, ENSG00000225806, PRELID3B, AL035250.1, FAM217B, PPP1R3D,
TAF4, LOC105372705, PSMA7, LAMA5, RPS21-DT, CABLES2, AL357033.3, ENSG00000277496, TCFL5, DIDO1, YTHDF1, STMN3, ARFRP1, ZGPAT, ENSG00000273154, TPD52L2, ENSG00000290226, MIR647, UCKL1, AL355803.1, RGS19, OPRL1, LKAAEAR1, MYT1, AF127577.3,
ENSG00000288536, LINC01549, RNGTTP1, ENSG00000156273, BACH1-IT1, ENSG00000228817, KRTAP27-1, SCAF4, HUNK, ENSG00000237138, MRAP-AS1, SYNJ1, PAXBP1-AS1, PAXBP1, EPCIP-AS1, OLIG2, AP000290.1, ENSG00000229086, ENSG00000223799, IL10RB, IFNGR2, ENSG00000289939, DNAJC28, GART, SON,
ENSG00000237945, ATP5PO, DOP1B, CBR3-AS1, ATP5MFP1, TTC3, PIGP, DYRK1A, AP001437.1, AP001437.2, ETS2, PSMG1, PRDM15, C2CD2, PDE9A, AP001046.1, LINC01679, PDXK, CSTB, KRTAP10-2, KRTAP10-3, KRTAP10-7, KRTAP10-9, KRTAP10-11, ENSG00000236382,
ADARB1, SSR4P1, MIR6815, SLC19A1, ENSG00000288885, PCBP3, C21orf58, HDHD5, HDHD5-AS1, ADA2, CECR3, BCL2L13, PEX26, AC016027.1, ENSG00000288683, RIMBP3, CLDN5, GNB1L, RTL10, ENSG00000289960, COMT, AC006547.2, TRMT2A, RANBP1, LINC02891,
KLHL22, SNAP29, PI4KA, CRKL, P2RX6, ENSG00000284130, AP000553.9, MAPK1, TOP3B, IGLVI-63, IGLV6-57, ENSG00000286129, IGLV1-51, IGLV1-40, ZNF280B, BCR, BCRP8, GUSBP11, ENSG00000290440, ZNF70, CHCHD10, SLC2A11, AP000350.5, ENSG00000251357, MIF,
ENSG00000218537, GGT5, BCRP3, ENSG00000284233, AP000356.2, AL022323.5, CRYBB2P1, LOC105372971, LOC105372980, CCDC117, GAS2L1, NIPSNAP1, ZMAT5, UQCR10, AC004882.3, ASCC2, LIF, LIF-AS2, CASTOR1, TBC1D10A, RNF215, PES1, TCN2, SLC35E4, OSBP2,
SMTN, RNF185, MIR3928, LIMK2, ENSG00000213888, EIF4ENIF1, AL096701.4, SFI1, RFPL2, SLC5A4-AS1, RTCB, AL049747.1, APOL4, AL022313.2, ENSG00000201078, PDXP-DT, PDXP, GCAT, POLR2F-AS1, PICK1, CSNK1E, CBY1, FAM227A, AL021707.3, AL021707.5,
ADSL, ENSG00000284431, MCHR1, EP300, MIR1281, ZC3H7B, C22orf46P, CCDC134, SMIM45, TCF20, PACSIN2, SAMM50, PRR5, PRR5-ARHGAP8, Z82243.1, AL008718.2, Z95331.1, ENSG00000182257, ENSG00000241990, CDPF1, ENSG00000289858, GRAMD4, AL671710.1, PIM3, TRABD,
SYCE3, CHKB, CHKB-DT, AC087428.1, LOC124906209, ARL8B, AC077690.1, OGG1, TADA3, ARPC4, ARPC4-TTLL3, IL17RC, ENSG00000288550, CRELD1, PRRT3-AS1, VGLL4, MKRN2, ENSG00000290072, ENSG00000228242, NR2C2, FGD5-AS1, RBSN, ENSG00000289750, CAPN7, COL6A4P1,
SH3BP5-AS1, DPH3, OXNAD1, ENSG00000226441, KAT2B, UBE2E1, ENSG00000223791, SLC4A7, EOMES, RPSAP11, AC112211.1, PDCD6IP, PDCD6IP-DT, ARPP21, LRRFIP2, ENSG00000290046, GOLGA4-AS1, ENSG00000236411, ACAA1, OXSR1, SLC22A13, WDR48, SCN11A, GORASP1, TTC21A,
CSRNP1, AC092053.2, LOC105377035, SLC25A38, AC104850.2, MYRIP, CTNNB1, RN7SKP58, ZBTB47, ENSG00000230084, SNRK, AC006058.3, AC006058.1, ENSG00000280435, TCAIM, AC104187.1, ENSG00000186448, ENSG00000233509, ZNF501, LZTFL1, CCDC12, SCAP, SMARCC1, DHX30, MAP4,
ZNF589, PLXNB1, CCDC51, TMA7, ENSG00000228350, IP6K2, WDR6, NDUFAF3, DALRD3, MIR191, TRAIP, CAMKV, SEMA3F, SEMA3F-AS1, AC096920.1, RBM15B, ENSG00000280422, GPR62, PCBP4, DUSP7, PHF7, BAP1, SEMA3G, NT5DC2, TKT,
PDHB, KCTD6, AC116036.2, FHIT, THOC7, LRIG1, ARL6IP5, MIR1284, EIF4E3, LINC00877, AC104435.2, RNU7-119P, FAM86DP, LINC02018, ROBO1, CRYBG3, ENSG00000282527, COL8A1, MIR3921, TBC1D23, AC129803.1, SENP7, BBX, CD47, IFT57,
PLCXD2, PHLDB2, AC117509.1, USF3, AC026341.1, ENSG00000288896, ENSG00000242816, TMEM39A, RABL3, GTF2E1, AC079841.2, GOLGB1, ENSG00000288868, SLC49A4, SEMA5B, ADCY5, ENSG00000239523, CCDC14, KALRN, ENSG00000244286, OSBPL11, ALG1L1P, SLC41A3, SLC41A3-AS1, KLF15,
TXNRD3, SEC61A1, ACAD9, ACAD9-DT, AC108673.3, MBD4, IFT122, EVA1CP6, ATP2C1, MRPL3, LOC105374114, ENSG00000214289, AMOTL2, MSL2, STAG1, STAG1-DT, AC007159.1, PIK3CB, MRPS22, SPSB4, ENSG00000249540, RASA2, PLS1, ENSG00000241947, ERICH6,
ERICH6-AS1, SIAH2, ENSG00000289005, AC117394.2, ENSG00000289885, DHX36, PLCH1, KCNAB1, SSR3, LINC02029, LINC00881, ENSG00000289409, RNA5SP146, AC092944.1, MLF1, MLF1-DT, MFSD1, AC080013.5, IQCJ-SCHIP1, NMD3, AC131211.1, ENSG00000206120, MYNN, PHC3, EIF5A2,
AC061708.1, AC117465.1, ZMAT3, LOC124906348, DCUN1D1, MCCC1, SNHG33, ENSG00000233885, EIF2B5, ENSG00000272721, AP2M1, VWA5B2, ALG3, EEF1AKMT4, EEF1AKMT4-ECE2, ECE2, MAGEF1, LOC107986163, TRA2B, DNAJB11, TBCCD1, ENSG00000289971, LPP, LPP-AS2, P3H2,
P3H2-AS1, CLDN1, CCDC50, PLAAT1, ENSG00000225742, ENSG00000231770, LSG1, LINC01972, LINC01968, ACAP2, SDHAP2, ENSG00000224614, ZDHHC1P1, DLG1, ENSG00000289828, BDH1, DRC9, PIGG, ZNF721, TMEM175, GAK, LETM1, ASPNAT, ZFYVE28, CFAP99,
RNF4, FAM193A, LRPAP1, LINC02481, MRFAP1L1, KIAA0232, TBC1D14, TADA2B, CFAP184, SORCS2, LOC389199, FAM86KP, WDR1, NKX3-2, ENSG00000250634, ENSG00000249930, ZCCHC4, SMIM20, RELL1, APBB2, UCHL1, UCHL1-DT, ENSG00000285454, BEND4, ATP8A1,
ENSG00000260519, GABRA2, ENSG00000249330, ATP10D, ENSG00000286294, CORIN-AS1, SLAIN2, FRYL, OCIAD2, FIP1L1, ENSG00000282278, AC110792.2, CLOCK, ENSG00000200741, ENSG00000283156, ENSG00000290817, ADGRL3, GNRHR, RUFY3, DCK, COX18, PPBPP2, RCHY1, THAP6, SDAD1,
SCARB2, FAM47E, RN7SL127P, RASGEF1B, HNRNPD, ENSG00000272677, SCD5, WDFY3, WDFY3-AS2, C4orf36, PYURF, PIGY, PIGY-DT, HERC3, TIGD2, ENSG00000288563, SNCA, RN7SKP248, SMARCAD1, SMARCAD1-DT, RAP1GDS1, ENSG00000214559, ENSG00000289532, NFKB1, AF213884.3,
MANBA, CISD2, BDH2, TET2, GSTCD, PAPSS1, ENSG00000288913, LINC02945, FAM241A, TIFA, ENSG00000228814, LOC102723896, NDST4, NDST3, ARLN, BBS12, ENSG00000224786, HSPA4L, LARP1B, PGRMC2, LOC101927259, ENSG00000289243, SCLT1, C4orf33, AC108052.1,
AC112236.2, ENSG00000286320, ENSG00000250698, ELMOD2, AC107220.1, USP38, USP38-DT, RN7SKP235, ANAPC10, ABCE1, ENSG00000285713, SMAD1, PRMT9, ARHGAP10, AC105343.1, LRBA, MIR4453HG, MIR4453, ARFIP1, TIGD4, PLRG1, AC104083.1, AC096736.1, RAPGEF2, FSTL5,
KLHL2, NEK1, LINC02275, GALNT7-DT, ASB5, WWC2, WWC2-AS2, ING2, ING2-DT, TRAPPC11, RWDD4, CASP3, PRIMPOL, CENPU, MIR4455, SLC25A4, LRP2BP, ANKRD37, PDLIM3, FAT1, SDHA, CCDC127, ENSG00000286001, ENSG00000247872, BRD9,
TRIP13, CLPTM1L, ENSG00000286388, MIR6075, LINC02226, MIR4458HG, AC091965.1, LOC100419318, LINC02112, MARCHF6, MARCHF6-DT, ROPN1L, ENSG00000250600, OTULIN, OTULIN-DT, LOC107986376, FBXL7, ENSG00000286961, ZFR, SPEF2, NADK2, NIPBL, NIPBL-DT, ENSG00000250455, EGFLAM,
PTGER4, ENSG00000289540, ENSG00000286656, ENSG00000289206, ENSG00000177738, ZBTB35, PAIP1, EMB, PARP8, ENSG00000289056, PELO-AS1, NDUFS4, SNX18, CDC20B, MTREX, DHX29, SETD9, AC008937.1, LOC101928505, PLK2, DEPDC1B, ENSG00000287434, KIF2A, SREK1IP1, CWC27,
ADAMTS6, ERBIN, CENPH, ENSG00000280187, CCDC125, GTF2H2C, MAP1B, ENSG00000285804, PTCD2, MRPS27, ARHGEF28, HEXB, ENC1, NSA2, GFM2, FAM169A, ENSG00000271714, POC5, SV2C, ENSG00000248127, IQGAP2, ZBED3-AS1, MTX3, ZCCHC9, CKMT2-AS1,
ENSG00000248192, COX7C, POLR3G, MBLAC2, LYSMD3, MCTP1, ARSK, SKIC3, LNPEP, RGMB, CHD1, LOC100289230, FBXL17, ENSG00000286503, SLC25A46, STARD4, STARD4-AS1, EPB41L4A-DT, APC, REEP5, TSSK1B, KCNN2, ATG12, AP3S1, COMMD10,
ENSG00000271918, ENSG00000232916, DTWD2, LOC102467226, ZNF474-AS1, AC025465.4, AC113398.2, ENSG00000250721, ENSG00000248752, LINC02240, AC116362.2, ALDH7A1, PHAX, PRRC1, SLC12A2, SLC12A2-DT, FBN2, HINT1, SLC22A5, MIR3936HG, HSPA4, ENSG00000279691, AC113410.4, FSTL4, C5orf15,
SKP1, CDKL3, UBE2B, ENSG00000273345, XTBD1, JADE2, SAR1B, SEC24A, PITX1, PITX1-AS1, AC034206.1, LOC107986453, ENSG00000120709, ETF1, ENSG00000289155, ENSG00000280987, SNHG4, MATR3, SPATA24, CXXC5, AC008667.1, PSD2-AS1, NRG2, LOC124900193, CYSTM1,
SRA1, TMCO6, WDR55, ENSG00000288892, PCDHB3, DIAPH1, ENSG00000228737, NR3C1, HMHB1, YIPF5, KCTD16, ENSG00000285605, GRXCR2, AC011396.1, GPR151, PPP2R2B, PCYOX1L, ENSG00000253618, CSNK1A1, ARHGEF37, TCOF1, ENSG00000254333, ENSG00000253852, DCTN4, PDGFRL2P,
SLC36A1, GEMIN5, SGCD, HAVCR1, THG1L, LSM11, ZBED8, ENSG00000280776, CCNG1, ENSG00000251018, ENSG00000279739, ENSG00000253978, WWC1, PANK3, FGF18, FBXW11, ENSG00000288799, LINC01944, BOD1, SFXN1, ENSG00000246334, DBN1, FAM193B, ENSG00000272459, TMED9,
B4GALT7, CLK4, ZFP2, SQSTM1, TBC1D9B, CNOT6, MGAT1, LINC00847, HEIH, ZFP62, ENSG00000250222, RACK1, SNORD95, DUSP22, ENSG00000287265, FOXF2, FOXC1, GMDS, GMDS-DT, LINC02525, AL031123.2, LOC105374901, AL136361.1, RREB1, TMEM14C,
TMEM170B, AL157373.2, ENSG00000237786, RANBP9, CD83, CAP2, KIF13A, TPMT, KDM1B, LNC-LBCS, ENSG00000225832, SOX4, TDP2, ACOT13, ENSG00000219681, H1-2, H2AC6, H2BC4, H1-4, ENSG00000291338, H3C9P, BTN2A1, RNU6-502P, ABT1, LINC00240,
GUSBP2, ZNF204P, ZNF391, H4C11, H4C12, ZSCAN16, ZSCAN12, SCAND3, SCAND3-AS1, TRIM27, HCG15, PRR3, GNL1, ABCF1, ENSG00000290047, PPP1R18, MDC1, TUBB, VARS2, NFKBIL1, PRRC2A, ENSG00000289375, LY6G6D, LSM2, WHR1,
DXO, ATF6B, AGPAT1, GPSM3, HLA-DMA, ENSG00000248993, MIR219A1, RING1, ENSG00000288751, DAXX, ENSG00000285064, SMIM40, KIFC1, SYNGAP1, ENSG00000204188, ENSG00000288879, RPS10, RPS10-NUDT3, ILRUN-AS1, ANKS1A, ARMC12, ENSG00000232909, BRPF3, ENSG00000246982, MTCH1,
CCDC167, ENSG00000204110, ENSG00000229559, MDGA1, BTBD9, SAYSD1, APOBEC2, LINC01276, FOXP4, FOXP4-AS1, TFEB, ENSG00000124593, FRS3, PRICKLE4, ENSG00000223946, CIMIP3, GUCA1ANB-GUCA1A, GUCA1A, MRPS10, TRERF1, ENSG00000231113, PTK7, ENSG00000245261, DNPH1, POLR1C,
LRRC73, MAD2L1BP, MRPS18A, VEGFA, SLC29A1, RCAN2-DT, CYP39A1, SLC25A27, CD2AP, ENSG00000270761, PTCHD4, AL353138.1, MCM3, ENSG00000216775, LOC730101, TMEM14A, GCLC, DST, ENSG00000231441, PRIM2, COL19A1, LMBRD1, SMAP1, OGFRL1, MTO1,
COX7A2, RNU6-84P, AL591030.1, TTK, TENT5A, UBE3D, PGM3, RWDD2A, CYB5R4, MRAP2, CEP162, SNX14, ZNF292, LOC124901355, ENSG00000111850, C6orf163, ENSG00000213204, CFAP206, SLC35A1, UBE2J1, BACH2, ENSG00000260271, MANEA, MANEA-DT, UFL1,
ENSG00000233797, POU3F2, FAXC, CCNC, HACE1, ENSG00000271099, LIN28B, LIN28B-AS1, ENSG00000290011, SEC63, Z95118.2, CD164, AL359711.2, WASF1, CDC40, RNU6-1115P, ENSG00000228624, RWDD1, ENSG00000289304, SMPDL3A, HEY2, NCOA7, RNF146, KIAA0408, MTCL3,
ENSG00000255330, PTPRK, ENSG00000289190, L3MBTL3, TMEM200A, EPB41L2, MED23, ENPP3, TBPL1, LOC128092253, AHI1, AHI1-DT, OLIG3, NHSL1, VTA1, NMBR, AL138916.1, STXBP5-AS1, AL445123.1, KATNA1, LOC645967, NUP43, MTHFD1L, ZBTB2, AL078582.1,
SYNE1-AS1, FBXO5, AL080276.2, ENSG00000218757, AL355297.3, SNX9, TMEM181, AMZ2P2, SOD2, WTAP, MRPL18, TCP1, PACRG, PRKN, AL590286.2, AL445307.1, C6orf118, SFT2D1, LOC100289495, RPS6KA2, RNASET2, ENSG00000249141, FAM120B, DLL1, FAM20C,
ENSG00000249852, DNAAF5, PRKAR1B, AC093734.1, MAD1L1, SNX8, LOC107986760, AC072054.1, MMD2, RNF216P1, RBAK, RBAK-RBAKDN, TNRC18, ENSG00000290091, ACTB, RNF216, FAM220A, SMIM10L3, RAC1, DAGLB, KDELR2, ZDHHC4, UMAD1, ENSG00000283549, LOC100533631,
ENSG00000233108, ENSG00000271526, ARL4A, DGKB, AGMO, SNX13, ENSG00000279048, POLR1F, SP4, ENSG00000290069, RAPGEF5, HYCC1, PALS2, CBX3, HNRNPA2B1, LINC02981, TAX1BP1, TAX1BP1-AS1, CPVL, AC004593.2, ENSG00000225264, DPY19L2P3, PPP1R17, LSM5, ENSG00000237004,
FKBP9, DPY19L1, HERPUD2, HERPUD2-AS1, AC007349.2, TRGV7, RALA, AC004837.4, C7orf25, STK17A, LINC00957, ENSG00000285596, ENSG00000290758, YKT6, NUDCD3, DDX56, ZMIZ2, SEPTIN7P2, ENSG00000291208, IGFBP3, TTC4P1, ENSG00000288525, MRPS17, SUMF2, ENSG00000223559,
ENSG00000227910, ENSG00000287588, ZNF680, ENSG00000239985, CCT6A3P, ZNF92, ENSG00000272693, LINC03006, ASL, STAG3L4, MTATP6P21, MTCO3P41, SBDSP1, AC211433.2, GTF2IRD2B, POM121C, POR, MIR4651, TMEM120A, SSC4D, GNAI1, SEMA3C, ENSG00000224134, ENSG00000228711, DMTF1,
DMTF1-AS1, FZD1, AKAP9, GATAD1, TMBIM7P, BET1, COL1A2, PPP1R9A, LMTK2, NPTX2, ENSG00000288889, TRIM4, AC073842.1, TRAPPC14, GAL3ST4, STAG3, GPC2, PILRB, MOSPD3, SRRT, AP1S1, LNCPRESS1, MYL10, ALKBH4, LRWD1,
MIR5090, LRRC17, NAPEPLD, ATXN7L1, DUS4L, COG5, DUS4L-BCAP29, BCAP29, AC004839.2, AC005046.1, LAMB1, NRCAM, IMMP2L, SAMTOR, GPR85, MIR6132, LSM8, RN7SKP277, CADPS2, NDUFA5, SND1, ENSG00000240790, RBM28, RNU7-27P, MIR96,
MIR183, LOC105375501, ENSG00000290319, UBE2H, ENSG00000244036, LINC-PINT, ENSG00000236281, AKR1B10, BPGM, CYREN, AC083862.3, CNOT4, AC091736.1, AC015987.1, CREB3L2-AS1, IFT56, TMEM178B, AGK, AGK-DT, TRBV6-1, CASP2, ENSG00000231840, ZYX, FAM131B-AS2, MIR6892,
TPK1, C7orf33, RNU6-650P, ZNF398, AC073314.1, ZNF777, ZNF862, ENSG00000188707, LOC728743, KCNH2, FASTK, SMARCD3, KMT2C, FABP5P3, ACTR3B, ENSG00000289146, PAXIP1, PAXIP1-DT, INSIG1, INSIG1-DT, RBM33, RBM33-DT, AC009403.2, RNU4-31P, MNX1,
ENSG00000243479, UBE3C, LINC00689, ARHGEF10, KBTBD11, MCPH1, MCPH1-DT, AGPAT5, ENSG00000249898, MIR597, MIR124-1HG, FDFT1, AC069185.1, TRMT9B, DLC1, MICU3, ENSG00000289225, ZDHHC2, ATP6V1B2, LOC124901902, XPO7, BMP1, CCAR2, BIN3, RHOBTB2-AS1,
R3HCC1, ENTPD4, ENSG00000253390, LOC105379327, BNIP3L, SDAD1P1, ENSG00000251203, DPYSL2, RNU6-1276P, FBXO16, EXTL3, EXTL3-AS1, INTS9, HMBOX1, LOC107986935, LEPROTL1, ENSG00000289334, UBXN8, PPP2CB, WRN, PURG, LNCMB2, ZNF703, PLPBP, EIF4EBP1,
DDHD2, AC084024.4, ZMAT4, AC048387.1, GINS4, KAT6A, ENSG00000271938, ENSG00000289603, THAP1, ENSG00000286837, POMK, MCM4, UBE2V2, ENSG00000289275, LOC101929268, AC023762.1, RGS20, RNU6ATAC32P, LOC105375840, XKR4-AS1, BPNT2, NSMAF, AC022182.2, CLVS1, RN7SKP97,
BHLHE22, VXN, JPH1, GDAP1, AC009686.1, AC009812.1, ZNF704, AC022778.1, E2F5, AC011773.1, ENSG00000260493, CA2, ENSG00000253549, PARAIL, RIPK2, OSGIN2, LOC124906712, LOC105375635, ENSG00000253118, RBM12B, RBM12B-DT, RBM12B-AS1, RPL34P18, ENSG00000275386, RAD54B,
INTS8, LAPTM4B, ZNF706, AP001330.1, RRM2B, ENSG00000246263, ENSG00000253669, OXR1, RNA5SP275, EIF3E, EMC2, TMEM74, AC021237.1, AC055788.1, TRPS1, RAD21, RAD21-AS1, MIR3610, MED30, MTBP, MRPL13, AC016405.2, TBC1D31, AC068228.3, FBXO32,
FAM91A1, NDUFB9, TATDN1, ZNF572, SQLE, SQLE-DT, CYRIB, ENSG00000253720, LOC124902026, EFR3A, SLA, PTK2, SLC45A4, ENSG00000271959, LINC00051, TSNARE1, AC134682.1, THEM6, LNCOC1, AC108002.1, MINCR, TOP1MT, PYCR3, GFUS, ENSG00000181135,
PLEC, GRINA, GPAA1, SHARPIN, MAF1, HSF1, BOP1, MIR6848, FBXL6, SLC52A2, CPSF1, AC233992.3, VPS28, TMEM276-ZFTRAF1, KIFC2, TMEM276, PPP1R16A, GPT, ZNF251, COMMD5, ZNF16, DDX11L5, LOC124902108, ENSG00000224092, SMARCA2,
VLDLR, VLDLR-AS1, AL159169.2, HAUS6, PLIN2, DENND4C, AL591222.1, MLLT3, IFNA20P, MTAP, ENSG00000264545, TUBB8P1, CDKN2A, CDKN2B-AS1, AL449423.1, ENSG00000215221, DMRTA1, AL445623.1, LOC101929563, NOP56P2, ENSG00000222693, TZMP1, APTX, DNAJA1, SMU1,
AQP3, IL11RA, ATOSB, GBA2, HINT2, FAM221B, ENSG00000285645, GLIPR2, CCIN, RNF38, GRHPR, POLR1E, FBXO10, TOMM5, ENSG00000256966, SLC25A51, RNU6-765P, FRG1HP, RNA5SP283, LINC01410, AL512625.3, ADGRF5P1, ZNG1E, RORB, TRPM6,
C9orf40, ENSG00000203321, CARNMT1, NMRK1, CEP78, ENSG00000289440, RNU6-1035P, IDNK, UBQLN1, UBQLN1-AS1, LOC124900638, C9orf153, ENSG00000223012, ISCA1, GAS1, DAPK1, CTSL, ENSG00000276535, SPIN1, LOC124902204, SEMA4D, ROR2, CARD19, LOC101927993, NINJ1,
FAM120A, FAM120AOS, AL161729.2, ZNF367, ZNF782, NANS, CORO2A, TGFBR1, MSANTD3, PLPPR1, ALDOB, ENSG00000270982, ENSG00000289227, AL451140.1, KLF4, EPB41L4B, MIR3927, TXN, ZNF483, LRRC37A5P, DNAJC25, DNAJC25-GNG10, UGCG, SUSD1, ENSG00000225513,
ENSG00000282897, KIF12, COL27A1, AKNA, TNC, AL137024.1, ENSG00000233516, MEGF9, GSN, AL513122.2, STOM, LOC102723324, PTGS1, ZBTB6, ZBTB26, PSMB7, MIR181A2HG, NR6A1, ARPC5L, ENSG00000289285, LOC101929116, ZBTB43, ANGPTL2, CDK9, MIR3960,
MIR2861, MIR4672, DPM2, SLC25A25, ENSG00000234771, CIZ1, TRUB2, COQ4, CERCAM, ODF2, SPTAN1, LOC101929270, DYNC2I2, TOR1A, C9orf78, USP20, ENSG00000288956, GPRACR, FUBP3, FIBCD1, AL157938.4, PLPP7, RN7SL328P, SETX, GFI1B,
REXO4, BRD3OS, BRD3, RXRA, MIR4669, LOC101928525, CAMSAP1, ENSG00000238058, QSOX2, CARD9, ENSG00000289701, SNAPC4, SEC16A, C9orf163, AL592301.1, NOTCH1, NALT1, MIR4674, PHPT1, FBXW5, DPP7, TUBB4B, NELFB, NRARP, ENTPD8,
PNPLA7, EHMT1, ARRDC1-AS1, PPP2R3B, AL732314.6, SLC25A6, ENSG00000169093, ENSG00000289620, STS, PUDP, MIR4767, TBL1X, CLCN4, ZRSR2, AP1S2, TXLNG, SCML1, RPS6KA3, RN7SKP183, CNKSR2, SMS, PRDX4, ACOT9, EIF2S3, DMD,
RPGR, ENSG00000289068, MIR1587, BCOR, ATP6AP2, ENSG00000231566, USP11, ARAF, ENSG00000289890, ELK1, AC231533.1, OTUD5, GRIPAP1, PRAF2, CACNA1F, NUDT11, RNU6-504P, FAM156A, HSD17B10, FAM120C, MAGED2, ENSG00000275387, SPIN2B, AL022157.1, ARHGEF9,
LOC128031833, MED12, NONO, OGT, PIN4, XIST, ENSG00000277922, SLC16A2, ATRX, TAF9B, ZNF711, SATL1, PCDH19, CSTF2, CENPI, FAM199X, PSMD10, ATG4A, RTL9, STEEP1, RPL39, LOC107985694, RNF113A, NDUFA1, ENSG00000101883,
NKAPP1, ZBTB33, LAMP2, THOC2, RPL7AP72, ZNF280C, RAP2C, RAP2C-AS1, LINC00629, PABIR3, RTL8A, INTS6L, INTS6L-AS1, FHL1, MAP7D3, RBMX, ZIC3, ATP11C, MTMR1, HMGB3, VMA21, AF274853.1, IDH3G, AVPR2, IRAK1,
MIR718, MECP2, ATP6AP1, ATP6AP1-DT, UBL4A, G6PD, IKBKG, EEF1A1P31, VAMP7, IL9R, RPS4Y1, AC006040.1, ZFY, PRKY, ENSG00000289826, TMSB4Y, ENSG00000290853, ENSG00000234620, DDX11L17, ENSG00000225880, LINC01128, ENSG00000230021, ENSG00000272438, PLEKHN1, ISG15,
UBE2J2, MIR6727, INTS11, CPTP, DVL1, AURKAIP1, RN7SL657P, TMEM278, ATAD3B, SLC35E2B, CDK11A, ENSG00000227775, GNB1-DT, AL590822.1, MORN1, RER1, PEX10, AL139246.1, PRXL2B, ENSG00000289610, TPRG1L, AL513320.1, WRAP73, SMIM1, LRRC47,
C1orf174, LINC01134, LINC01345, ENSG00000233304, KCNAB2, NPHP4, CHD5, RNF207, HES2, ZBTB48, THAP3, CAMTA1, ENSG00000237436, VAMP3, PER3, LOC124900452, ENSG00000270282, MIR34AHG, LNCTAM34A, SLC25A33, PIK3CD-AS2, CLSTN1, CTNNBIP1, PGAM1P11, PGD,
DFFA, CASZ1, TARDBP, SRM, MTOR, AGTRAP, VPS13D, SZRD1, RNU1-1, AL137802.2, ENSG00000285853, BX284668.6, ENSG00000290122, CROCC, ENSG00000286898, ENSG00000288636, RCC2-AS1, RCC2, ENSG00000290096, IGSF21, ENSG00000280222, ALDH4A1, ENSG00000286064, SLC66A1, AKR7A2,
OTUD3, MUL1, AL031005.2, EPHA8, EPHB2, KDM1A, TEX46, ENSG00000289014, ZNF436, ZNF436-AS1, ELOA, SRSF10, STPG1, SRRM1, ENSG00000284657, MACO1, SELENON, MTFR1L, AL020996.1, AUNIP, AL033528.2, PDIK1L, ZNF593, C1orf232, CEP85,
LOC124903883, RPS6KA1, ENSG00000289452, PIGV, GPN2, NUDC, TMEM222, MAP3K6, WASF2, IFI6, RPA2, ATP5IF1, ENSG00000290123, MED18, RCC1, SNHG3, SNORD99, SNORA44, SNORA61, SNHG12, SNORA16A, GMEB1, MECR, ENSG00000232768, ENSG00000229447,
SNRNP40, ZCCHC17, FABP3, SERINC2, ENSG00000235790, ADGRB2, TMEM39B, AL445248.1, CCDC28B, EIF3I, TMEM234, BSDC1, FNDC5, HPCA, TMEM54, AK2, ZSCAN20, SMIM12, ZMYM6, ENSG00000271741, NCDN, KIAA0319L, AGO4, AGO3, AL139286.2,
TEKT2, LOC100128093, TRAPPC3, MAP7D1, MIR6732, MEAF6, SNIP1, AIRIM, MANEAL, INPP5B, SF3A3, PPIEL, PPIE, ENSG00000228477, RLF, SMAP2, EXO5, ENSG00000238287, RIMS3, CTPS1, AC093151.8, ENSG00000204060, FOXO6-AS1, EDN2, CCDC30,
AC098484.2, SVBP, SLC2A1, SLC2A1-DT, CDC20, CDC20-DT, PTPRF, KDM4A, ENSG00000284989, ST3GAL3, ENSG00000236200, IPO13, ENSG00000288573, DPH2, LOC107984948, SLC6A9, ERI3, SNORD46, SNORD38A, RPS15AP11, DYNLT4, BTBD19, ENSG00000290041, EIF2B3, MMACHC,
CCDC163, NASP, ENSG00000289407, AL604028.1, KLHL27, ENSG00000227857, POMGNT1, LRRC41, UQCRH, MKNK1, MOB3C, FOXD2, BEND5, ENSG00000230828, LINC01562, NRDC, TXNDC12, ZFYVE9, CC2D1B, AL513218.2, ORC1, PRPF38A, TUT4, COA7, SCP2,
AL445183.1, CDCP2, PCSK9, USP24, PRKAA2, MYSM1, LOC101926907, ENSG00000290013, HOOK1, MIR6068, ITGB3BP, EFCAB7, PGM1, ENSG00000228056, JAK1, AK4, DNAJC6, ENSG00000290094, LEPR, LEPROT, PDE4B, RNU6-387P, ENSG00000238139, GNG12, WLS,
NEGR1, AL513166.1, ACADM, ENSG00000230863, RABGGTB, SNORD45C, ST6GALNAC3, ST6GALNAC5, AK5, USP33, FUBP1, DNAJB4, ENSG00000233333, RPF1, SPATA1, GNG5, SYDE2, BCL10, ENSG00000223653, AC092807.3, CCN1, ZNHIT6, LINC01140, GBP1, LRRC8C,
LRRC8C-DT, ENSG00000271949, ZNF326, ENSG00000228175, BARHL2, TGFBR3, RPL5, SNORD21, DIPK1A, ENSG00000289544, MTF2, TMED5, CCDC18, FNBP1L, BCAR3, MIR760, AL049796.1, DNTTIP2, GCLM, ARHGAP29, ABCD3, AC118469.2, SLC44A3-AS1, ALG14, PALMD,
FRRS1, AGL, SLC71A1, ENSG00000288826, DBT, ENSG00000230287, RNPC3, RNPC3-DT, WDR47, TMEM167B, TMEM167B-DT, AL356488.2, SCARNA2, MYBPHL, SORT1, STRIP1, LOC105378895, AL355990.2, KCNC4-DT, LAMTOR5, CTTNBP2NL, WNT2B, ST7L, CAPZA1, MOV10,
RHOC, LINC01356, ENSG00000224167, LRIG2, LRIG2-DT, PHTF1, RSBN1, DCLRE1B, AP4B1, HIPK1, HIPK1-AS1, OLFML3, SIKE1, VANGL1, ATP1A1, ATP1A1-AS1, IGSF3, MIR320B1, PTGFRN, AL157904.1, WARS2, WARS2-AS1, NBPF8, RNVU1-19, AC253572.2,
ENSG00000223495, KMT2CP3, RNVU1-15, ENSG00000290121, RNVU1-14, AC245014.3, AC245014.1, POLR3C, RNF115, ANKRD35, LIX1L-AS1, RBM8A, ENSG00000280778, ENSG00000289565, LIX1L, TXNIP, HJV, LOC124904634, ENSG00000291242, NBPF12, CHD1L, GPHRB, NBPF11, PDE4DIP, NBPF9,
LOC124904411, H2BC18, H3C13, BOLA1, OTUD7B, VPS45, ENSG00000285184, PLEKHO1, PRPF3, RPRD2, FALEC, RN7SL473P, AL590133.1, CERS2, MLLT11, GABPB2, VPS72, PIP5K1A, PI4KB, AL391069.3, AL391069.1, SELENBP1, POGZ, TUFT1, AL365436.2,
ENSG00000236940, S100A5, S100A4, S100A14, S100A1, S100A13, ENSG00000271853, AL162258.2, ILF2, NPR1, INTS3, SLC27A3, MIR6737, SNORA58B, HAX1, AL162591.2, UBE2Q1-AS1, ADAR, SHC1, CKS1B, ADAM15, EFNA4, EFNA4-EFNA3, EFNA3, SLC50A1,
DPM3, MUC1, MTX1, SCAMP3, HCN3, FDPS, RUSC1, RUSC1-AS1, DAP3, YY1AP1, ENSG00000203761, RIT1, SCARNA4, KHDC4, RXFP4, MIR6738, MEF2D, NAXE, HAPLN2, CRABP2, MRPL24, PRCC, ARHGEF11, ETV3, KIRREL1,
TAGLN2, PIGM, ATP1A4, COPA, NCSTN, NHLH1, VANGL2, TSTD1, ENSG00000270149, KLHDC9, UFC1, AL592295.4, AL592295.5, ATF6, ATF6-DT, HSD17B7, RGS4, NUF2, RGS5, LOC127814295, PBX1-AS1, LOC100420658, MPZL1, ATP1B1, BLZF1,
NME7, RN7SL333P, FMO4, DNM3, SUCO, Z97198.1, PRDX6, KLHL20, RABGAP1L-DT, MRPS14, KIAA0040, RALGPS2, FAM20B, TOR1AIP2, QSOX1, ENSG00000230124, AL358393.1, AL355482.1, ENSG00000231684, GLUL, LINC01686, DHX9, ENSG00000287808, RGL1, ARPC5,
COLGALT2, EDEM3, TPR, ODR4, GLRX2, KCNT2, ASPM, ZNF281, KIF14, CAMSAP2, KIF21B, AL358473.1, IGFN1, NAV1, RNPEP, UBE2T, RABIF, ADIPOR1, TMEM183A, ADORA1, NPM1P40, BTG2, BTG2-DT, ENSG00000227417, ETNK2,
REN, GOLT1A, BLACAT1, SLC60A1, ELK4, SLC45A3, MAPKAPK2, PLXNA2, LAMB3, SYT14, HHAT, RCOR3, LINC00467, ENSG00000287033, RD3, AC105275.1, PACC1, AC092803.1, AC092803.4, ENSG00000237980, ENSG00000282718, ANGEL2, PROX1, PROX1-AS1, CENPF,
ENSG00000250536, ENSG00000223869, ESRRG, GPATCH2, SPATA17, RRP15, LINC02869, LYPLAL1, LYPLAL1-DT, BPNT1, C1orf115, HLX, HLX-AS1, ENSG00000289142, TAF1A, TAF1A-AS1, BROX, AIDA, SEPTIN7P13, ENSG00000291068, NVL, LEFTY2, LIN9, PARP1, ENSG00000287627,
CDC42BPA, MIR5008, IBA57-DT, TRIM11-AS1, AL139288.1, RHOU, ACTA1, CAPN9-AS1, C1orf198, ENSG00000223393, GNPAT, FSAF1, SPRTN, EXOC8, TSNAX, TSNAX-DT, TSNAX-DISC1, ENSG00000287856, DISC1, SIPA1L2, KCNK1, ENSG00000289305, MIR4671, TARBP1, ENSG00000289057,
IRF2BP2, ENSG00000282097, ARID4B, GGPS1, LYST-AS1, AL359921.2, HEATR1, MTR, FMN2, PSMD2P1, RPS11P2, FH, EXO1, ENSG00000288723, LINC01347, SDCCAG8, CEP170, AKT3-IT1, ADSS2, RNU6-947P, ENSG00000272195, KIF26B, SMYD3, ENSG00000227953, AHCTF1
